# Leber congenital amaurosis 11

Organism: Xenopus laevis
Source: Alliance of Genome Resources disease annotations
Evidence codes: IEA electronic annotation

A Leber congenital amaurosis that has material basis in mutation n the IMPDH1 gene on chromosome 7q31.3-q32.

Associated genes (2):
- impdh1.L (inosine monophosphate dehydrogenase 1 L homeolog): implicated via orthology, IEA based on IMPDH1 (Hsa)
- impdh1.S (inosine monophosphate dehydrogenase 1 S homeolog): implicated via orthology, IEA based on IMPDH1 (Hsa)

Identifier: DOID:0110216
Synonyms: LCA11
Parent terms: is a autosomal dominant disease; is a Leber congenital amaurosis
